Organism: Homo sapiens
Source: Harmonizome dataset GeneRIF Biological Term Annotations
Set type: biological term
Association: gene-biological term associations from literature-supported statements describing functions of genes
Measurement: association by literature curation

Genes (68):
A2M, ADIPOQ, AIFM1, AIMP1, AMBP, BPIFA1, CD40, CD40LG, CD63, CDH1, CDH5, CDKN1B, CELA3B, CPB2, CTLA4, CTSG, CXCL12, CXCL2, CXCL8, DCN, DDR1, DEFB4A, EGFR, ELANE, ELN,
EMILIN1, F2R, F2RL1, GFI1, GRN, HAVCR2, IL17A, ITGAM, KLKB1, LAMA1, MAPK1, MIR146A, MMP1, MMP9, MPO, MUC1, MUC4, MUC5AC, N4BP2L2, NFKB1, NKRF, NR1I2, PI3, PLAU, PLG,
PML, PRTN3, RARA, SDC1, SERPINA1, SERPINA6, SERPINB1, SERPIND1, SERPINE1, SFTPA1, SFTPD, SLC11A1, SLPI, TFRC, TGFB1, TIMP1, TLR4, TNF

Gene list: elastase
